Organism: Rattus norvegicus
Source: Gene Ontology annotations
Aspect: biological process
Evidence codes: ISO sequence orthology

Shown not to apply (3):
- Slit1 (slit guidance ligand 1): involved in, ISO
- Slit2 (slit guidance ligand 2): involved in, ISO
- Slit3 (slit guidance ligand 3): involved in, ISO

GO term: chemorepulsion involved in embryonic olfactory bulb interneuron precursor migration
The creation and reception of signals that guide olfactory bulb interneuron precursors down concentration gradients towards the olfactory bulb.
Identifier: GO:0021834
Synonyms: negative chemotaxis involved in embryonic olfactory bulb interneuron precursor migration
Parent terms: is a negative chemotaxis; part of embryonic olfactory bulb interneuron precursor migration
